Organism: Caenorhabditis elegans
Source: WormBase phenotype annotations

Genes whose perturbation gives this phenotype (79):
- aak-2 (5'-AMP-activated protein kinase catalytic subunit alpha-2): (allele) WBPaper00031692
- acs-3 (Long-chain-fatty-acid--CoA ligase): (allele) WBPaper00045015
- alg-1 (Protein argonaute-1): (allele) WBPaper00061892
- alg-2 (Protein argonaute-1): (allele) WBPaper00061892
- asg-2 (putative ATP synthase subunit g 2, mitochondrial): (allele) WB:WBVar00250464
- ced-13 (uncharacterized protein): (allele) WBPaper00053621
- ced-3 (Cell death protein 3 subunit p17): (allele) WBPaper00053621
- ced-4 (Cell death protein 4): (allele) WBPaper00053621
- ced-9 (Apoptosis regulator ced-9): (allele) WBPaper00053621
- ceh-60 (Homeobox protein ceh-60): (allele) WBPaper00058801
- clec-178 (C-type lectin domain-containing protein): (RNAi) WBPaper00039783
- clk-1 (NADPH-dependent 3-demethoxyubiquinone 3-hydroxylase, mitochondrial): (allele) WBPaper00036073
- clk-10: (allele) WBPaper00036073
- clk-3: (allele) WBPaper00036073
- clk-4: (allele) WBPaper00036073
- clk-7: (allele) WBPaper00036073
- clk-9: (allele) WBPaper00036073
- crt-1 (Calreticulin): (allele) WBPaper00053621
- ctl-2 (Peroxisomal catalase 1): (RNAi) WBPaper00034757
- cup-4 (Acetylcholine receptor-like protein cup-4): (RNAi) WBPaper00034757
- cyp-14A2 (CYtochrome P450 family): (RNAi) WBPaper00034757
- daf-16 (Forkhead box protein O): (allele) WBPaper00035510; (RNAi) WBPaper00027157
- dhs-12 (NAD(P)-binding protein): (RNAi) WBPaper00034757
- DL2.1 (ncRNA): (allele) WBPaper00053621
- DL2.2 (ncRNA): (allele) WBPaper00053621
- dnj-14 (J domain-containing protein): (allele) WBPaper00053621
- dpy-5 (Cuticle collagen dpy-5): (allele) WBPaper00053771
- dpy-7 (Cuticle collagen dpy-7): (allele) WBPaper00053771
- egl-1 (Programmed cell death activator egl-1): (allele) WBPaper00053621
- egl-30 (Guanine nucleotide-binding protein subunit alpha): (RNAi) WBPaper00036653
- egl-8 (1-phosphatidylinositol 4,5-bisphosphate phosphodiesterase;1-phosphatidylinositol 4,5-bisphosphate phosphodiesterase beta egl-8;Phosphoinositide phospholipase C): (RNAi) WBPaper00036653
- F17A9.4 (NADH:flavin oxidoreductase/NADH oxidase N-terminal domain-containing protein): (RNAi) WBPaper00034757
- fmo-4 (Flavin-containing monooxygenase): (RNAi) WBPaper00034757
- ftn-1 (Ferritin): (RNAi) WBPaper00042178; (RNAi) WBPaper00040914
- gad-3 (putative aldehyde oxidase gad-3): (RNAi) WBPaper00034757
- gcn-2 (Eukaryotic translation initiation factor 2-alpha kinase gcn-2): (allele) WBPaper00042422
- glit-1 (Neuroligin-like protein glit-1): (allele) WBPaper00053621
- glr-6 (Glutamate receptor ionotropic, kainate 2;Ionotropic glutamate receptor C-terminal domain-containing protein): (allele) WB:WBVar00250464
- gsr-1 (Glutathione reductase, mitochondrial): (RNAi) WBPaper00042271
- gst-4 (Glutathione S-transferase 4): (RNAi) WBPaper00034757
- gsto-1 (Glutathione transferase omega-1): (RNAi) WBPaper00031042; (RNAi) WBPaper00042271
- hsf-1 (Heat shock transcription factor hsf-1): (RNAi) WBPaper00061998
- inx-5 (Innexin-5): (allele) WBPaper00053621
- K08A8.4 (ncRNA): (allele) WBPaper00032241
- K08A8.8 (ncRNA): (allele) WBPaper00032241
- klo-1 (Glycoside hydrolase family 1 protein): (RNAi) WBPaper00037595
- klo-2 (Glycoside hydrolase family 1 protein): (RNAi) WBPaper00037595
- lec-1 (32 kDa beta-galactoside-binding lectin;Galectin): (allele) WBPaper00044034
- lec-10 (Galectin): (allele) WBPaper00035510
- lipl-3 (Lipase lipl-3): (RNAi) WBPaper00061998
- mdt-15 (Mediator of RNA polymerase II transcription subunit 15): (allele) WBPaper00044077; (RNAi) WBPaper00044077
- mek-1 (Dual specificity mitogen-activated protein kinase kinase mek-1): (allele) WBPaper00032241
- mig-6 (Papilin): (allele) WBPaper00053620
- nhr-49 (NR LBD domain-containing protein;Nuclear hormone receptor family member nhr-49): (allele) WBPaper00044077
- nlp-7 (Neuropeptide-like protein 7): (RNAi) WBPaper00034757
- nnt-1 (NAD(P) transhydrogenase, mitochondrial): (RNAi) WBPaper00025185
- npr-35 (G-protein coupled receptors family 1 profile domain-containing protein): (RNAi) WBPaper00037595
- osgn-1 (FAD/NAD(P)-binding domain-containing protein;Oxidative stress induced growth inhibitor homolog osgn-1;Pyr_redox_2 domain-containing protein): (RNAi) WBPaper00036765
- pmk-1 (Mitogen-activated protein kinase pmk-1): (allele) WBPaper00032399
- prdx-2 (Peroxiredoxin prdx-2): (allele) WBPaper00032399
- R13H8.3 (ncRNA): (allele) WBPaper00035510
- R13H8.5 (ncRNA): (allele) WBPaper00035510
- R13H8.6: (allele) WBPaper00035510
- rab-39 (Ras-related protein rab-39): (RNAi) WBPaper00041898
- rotr-1 (Nbl1_Borealin_N domain-containing protein): (RNAi) WBPaper00036765
- rsf-1 (Ras association domain-containing protein 1 homolog): (RNAi) WBPaper00041898
- sdhb-1 (Succinate dehydrogenase): (RNAi) WBPaper00042217
- sek-1 (Dual specificity mitogen-activated protein kinase kinase sek-1): (allele) WBPaper00032399; (RNAi) WBPaper00036653
- shc-1 (SHC-transforming protein homolog 1): (allele) WBPaper00032241
- skn-1 (BZIP domain-containing protein;Protein skinhead-1): (allele) WBPaper00032399; (RNAi) WBPaper00034757; (RNAi) WBPaper00039783; 3 more
- smk-1 (Serine/threonine-protein phosphatase 4 regulatory subunit 3-like central domain-containing protein): (RNAi) WBPaper00027157
- T07D3.10 (ncRNA): (allele) WBPaper00061892
- T07D3.11 (ncRNA): (allele) WBPaper00061892
- T14B4.19 (Tantalus domain-containing protein): (allele) WBPaper00053771
- tsp-17 (Tetraspanin-17): (allele) WBPaper00046082
- ttr-33 (Transthyretin-like protein 33): (allele) WBPaper00053620
- vms-1 (tRNA endonuclease vms-1): (allele) WB:WBVar00251976
- Y57E12AL.6 (uncharacterized protein): (RNAi) WBPaper00036765
- Y57G11C.3 (Putative 6-phosphogluconolactonase): (RNAi) WBPaper00036765

Phenotype: organism oxidative stress response hypersensitive
Animals respond to a lower concentration of reactive oxygen species or a shorter exposure compared to control animals.
Identifier: WBPhenotype:0001621
Parent terms: is a organism oxidative stress response variant
